# negative regulation of oxidative stress-induced intrinsic apoptotic signaling pathway

Organism: Macaca mulatta
Source: Gene Ontology annotations
Aspect: biological process
Evidence codes: IBA biological aspect of ancestor; IEA electronic annotation; ISS sequence or structural similarity

Any process that stops, prevents or reduces the frequency, rate or extent of an oxidative stress-induced intrinsic apoptotic signaling pathway.

Genes annotated directly (2):
- NME5 (NME/NM23 family member 5): involved in, IBA
- PPIA (peptidylprolyl isomerase A): involved in, IEA; ISS

Genes annotated directly: involved in, IEA (7):
- BAG5 (BAG cochaperone 5)
- HSPB1 (heat shock protein family B (small) member 1)
- SIRT1 (sirtuin 1)
- NOL3 (nucleolar protein 3)
- MAPK7 (mitogen-activated protein kinase 7)
- SOD2 (superoxide dismutase 2)
- NFE2L2 (NFE2 like bZIP transcription factor 2)

Further genes annotated to more specific terms (12):
AKT1, ATF4, CTNNB1, HIF1A, IL10, NONO, PARK7, PINK1, PRKN, PYCR1, RACK1, WNT1

Identifier: GO:1902176
Synonyms: down regulation of intrinsic apoptotic signaling pathway in response to oxidative stress; down-regulation of intrinsic apoptotic signaling pathway in response to oxidative stress; downregulation of intrinsic apoptotic signaling pathway in response to oxidative stress; negative regulation of intrinsic apoptotic signaling pathway in response to oxidative stress
Parent terms: is a regulation of oxidative stress-induced intrinsic apoptotic signaling pathway; is a negative regulation of intrinsic apoptotic signaling pathway
Regulates: negatively regulates intrinsic apoptotic signaling pathway in response to oxidative stress
Child terms with annotated genes: negative regulation of oxidative stress-induced neuron intrinsic apoptotic signaling pathway (11); negative regulation of intrinsic apoptotic signaling pathway in response to hydrogen peroxide (4)
